Organism: Sus scrofa
Source: Gene Ontology annotations
Aspect: molecular function
Evidence codes: IBA biological aspect of ancestor; IDA direct assay; IEA electronic annotation; ISS sequence or structural similarity

Genes annotated directly (3):
- AHCY (adenosylhomocysteinase): enables, ISS
- MDH1 (malate dehydrogenase 1): enables, IDA PMID:10075524
- NUDT6 (nudix hydrolase 6): enables, IBA

Genes annotated directly: enables, IEA (31):
AOX4 A0A287AV28 CTBP2 LOC100157017 ADH4 GPD1L ME3 UGDH PARP1 GPD1 GAPDH AOX1 IDH3B BDH2 SIRT4 IDH3G PHGDH ME2 NDUFS2 GAPDHS CTBP1 AOX2 IDH3A ME1 SORD
IDH2 HIBADH GLYR1 IDH1 NDUFV1 GRHPR

Further genes annotated to more specific terms (16):
ALDH1A1, ALDH1A3, CRYL1, EHHADH, HADH, HADHA, HSD17B8, QDPR, RNLS, SIRT1, SIRT2, SIRT3, SIRT5, SIRT6, SIRT7, UXS1

GO term: NAD binding
Binding to nicotinamide adenine dinucleotide, a coenzyme involved in many redox and biosynthetic reactions; binding may be to either the oxidized form, NAD+, or the reduced form, NADH.
Identifier: GO:0051287
Synonyms: nicotinamide adenine dinucleotide binding
Parent terms: is a adenyl nucleotide binding
Child terms with annotated genes: NAD+ binding (14); NADH binding (3)
